# microtubule anchoring at microtubule organizing center

Organism: Caenorhabditis elegans
Source: Gene Ontology annotations
Aspect: biological process
Evidence codes: IBA biological aspect of ancestor

Any process in which a microtubule is maintained in a specific location in a cell by attachment to a microtubule organizing center.

Genes annotated directly (1):
- bicd-1 (Protein bicaudal D homolog): involved in, IBA

Further genes annotated to more specific terms (1):
- noca-2 (EF-hand domain-containing protein)

Identifier: GO:0072393
Synonyms: microtubule anchoring at microtubule organising centre; microtubule anchoring at MTOC
Parent terms: is a microtubule anchoring
Child terms with annotated genes: microtubule anchoring at centrosome (1)
